Organism: Homo sapiens
Source: miEAA, miRTarBase mature

microRNAs (17):
hsa-miR-10a-3p, hsa-miR-1279, hsa-miR-3180-5p, hsa-miR-3616-5p, hsa-miR-3662, hsa-miR-484, hsa-miR-488-3p, hsa-miR-505-3p, hsa-miR-519d-5p, hsa-miR-520a-5p, hsa-miR-525-5p, hsa-miR-548an, hsa-miR-5681a, hsa-miR-5700, hsa-miR-573, hsa-miR-6730-5p, hsa-miR-92a-3p

microRNA set: EIF6
